Benign Meningioma
Homo sapiens, Enrichr library DisGeNET

Set type: genes associated with a disease
Resource: https://www.disgenet.org

Genes (27):
AKT1, ALAD, BAP1, CDKN2A, CST3, CSTB, CTSL, DPP4, EGFL6, GJA1, HES1, HGF, IGF2, LGALS3, LMO3, MEN1, MIR145, MLLT10, MMP11, NF2, PGR, PRDM2, PTEN, SMO, TIMP3,
TP53, TSC1
